# craniopharyngioma

Organism: Xenopus tropicalis
Source: Alliance of Genome Resources disease annotations
Evidence codes: IEA electronic annotation

A benign pituitary-region neoplasm that originates from Rathke's pouch. The two major histologic and clinical subtypes are adamantinous (or classical) craniopharyngioma and papillary craniopharyngioma. The adamantinous form presents in children and adolescents as an expanding cystic lesion in the pituitary region. The cystic cavity is filled with a black viscous substance and histologically the tumor is composed of adamantinomatous epithelium and areas of calcification and necrosis. Papillary craniopharyngiomas occur in adults, and histologically feature a squamous epithelium with papillations. (From Joynt, Clinical Neurology, 1998, Ch14, p50)

Associated genes (1):
- pdgfra (platelet derived growth factor receptor alpha): marker via orthology, IEA based on PDGFRA (Hsa)

Identifier: DOID:3840
Synonyms: adult craniopharyngioma; adult craniopharyngiomas; Child Craniopharyngioma; Child Craniopharyngiomas; Craniopharyngiomas; neoplasm of Rathke's pouch
Parent terms: is a central nervous system benign neoplasm; is a neuroectodermal tumor
